Gene set: PMC9246917-NIHMS1797224-supplement-Supplementary Tables.pdf-28-NR2F2 NR2F2
Species: Homo sapiens
Database: Enrichr library Rummagene transcription factors
Study: PMC9246917
Set type: gene sets mined from supplementary tables of open-access papers
Resource: https://rummagene.com/

Genes (24):
KLF12 SUPT3H JMJD6 CBX6 LDB1 WWTR1 RING1 TGIF1 CREB3 ABRAXAS1 ELK3 TSPYL6 HMG20A TRIB3 SUV39H1 CCNE1 TFB2M SUV39H2 NR1I3 NFE2 TSPYL1 TFDP1 TFDP3 TSG101
